Organism: Drosophila melanogaster
Source: Alliance of Genome Resources disease annotations
Evidence codes: IEA electronic annotation

Associated genes (1):
- Sin3A (Sin3A): implicated via orthology, IEA based on SIN3A (Hsa)

Disease: chromosome 15q24 deletion syndrome
A chromosomal deletion syndrome that is characterized by dysmorphic facial features, intellectual disability and seizure, has material basis in autosomal dominant inheritance of mutation in the SIN3A gene causing partial deletion of the long arm of chromosome 15.
Identifier: DOID:0060395
Synonyms: 15q24 deletion; 15q24 microdeletion; 15q24 microdeletion syndrome; interstitial deletion of chromosome 15q24; SIN3A-related condition; SIN3A-related intellectual disability syndrome
Parent terms: is a autosomal dominant disease; is a chromosomal deletion syndrome; is a intellectual disability
